# StemCell_Matushansky08_297genes

Organism: Homo sapiens
Source: GeneSigDB
Tissue: Stem Cell
Study organism: Human
Platform: affy_U133A
Source paper: PMID 18310505, TableS81

Supplemental Table 8 (pathways represented by genes underexpressed in dedifferentiated liposarcomas versus normal fat after excluding markers of differentiation genes)

Genes (273):
ABHD6, ABLIM1, ACADL, ACAT1, ADAMTS1, ADGRG1, ADH1C, ADM, ADRB2, AGTR1, AHNAK, ALDH2, ALDOC, ANG, ANXA11, APOB, APOLD1, AQP7, AREG, ARHGEF15, ARID5B, ARIH1, ATP6V1E1, AVPI1, BAG3,
BCAP31, BCL2, BCL2A1, BCL2L13, BCL7B, BHMT2, BNIP3L, BTG2, C6, CAPN2, CAV2, CAVIN1, CCDC69, CCN5, CCNH, CD151, CD59, CDC37L1, CDC42EP2, CDKN1A, CDKN1C, CDV3, CEBPB, CERT1, CES1,
CFLAR, CHPT1, CIDEA, CLDN5, CLMN, CLSTN2, COBLL1, CPM, CREBL2, CRIM1, CRK, CRYAB, CSF3, CSF3R, CSN1S1, CXCL2, CYB5R1, CYP4B1, DAPK2, DDR1, DHRS3, DIXDC1, DLC1, DMTN, DNAJB12,
DSG2, DUSP1, DUSP3, ECHDC3, EGFR, EIF1, EIF4EBP2, EIF5, EMC3, EPAS1, EPHX1, EPS8, ETF1, ETS2, FADS3, FAM107A, FCGR3B, FCN3, FGF1, FGF2, FHL1, FHL5, FOS, FOSB, FPR1,
FUT1, FYCO1, GABARAPL3, GADD45B, GCHFR, GDPD5, GHITM, GLRX, GLYAT, GPX1, GPX4, GSN, HBA1, HBB, HBG2, HCAR3, HLA-E, HSPB7, ICA1, ICAM1, ID4, IFITM2, IL1R2, IL6, IL6ST,
IRS2, ITGB1BP1, ITPK1, JUNB, KCNIP2, KLF11, KLF4, KLF6, KTN1, LAMB3, LDLR, LILRB3, LITAF, LMBRD1, LMCD1, LMOD1, MAOA, MAOB, MAP1LC3B, MAP3K5, MAPT, MARCHF2, MBNL2, MCAM, MCF2L,
MDH1, METTL5, MGLL, MITF, MLX, MMRN2, MOCS1, MT1E, MT1F, MT1G, MT1X, MT2A, MTA2, MTARC1, MYC, MYL9, MYO1C, MYOC, NFKBIA, NIPSNAP3B, NMT2, NNMT, NPY1R, NPY5R, NQO1,
NR4A1, NR4A3, OSBPL1A, PALM2AKAP2, PARVA, PCBP1, PCK2, PCYOX1, PDE2A, PDE8B, PDXK, PDZD2, PER1, PEX5, PFKFB1, PGA3, PHLDA3, PIGP, PISD, PNPLA2, POLR2L, PPP1R15A, PPP2R5A, PTEN, PTENP1,
PXDC1, QDPR, RAI2, RASIP1, RBPMS, RHOB, RHOQ, RIDA, RNF10, RNF130, RRAS, RTN4, S100A1, S100A12, S100A8, S100A9, S100B, SAA2, SELE, SELP, SERINC1, SLC16A7, SLC1A1, SLC27A2, SLC29A1,
SLC31A2, SLC35G2, SLC66A2, SLCO4A1, SNCG, SNN, SOCS2, SORBS1, SOX17, SPIDR, SPR, SPTBN1, SQOR, STAT5B, STEAP4, STS, STX11, SUCLG1, SWAP70, SYNE3, TACC1, TAGLN, TALDO1, TANK, TESK1,
TIMP3, TJP2, TK2, TKT, TMBIM1, TMEM230, TNIP1, TNS1, TNS2, TRIB1, TSPAN7, TUBB6, TXNIP, UGP2, UVRAG, VEGFB, VTI1B, VWF, YBX3, ZBTB16, ZDHHC3, ZFP36, ZNF394
